DEVELOPMENTAL CATARACT
Homo sapiens, Enrichr library ClinVar 2025

Set type: genes associated with a disease
Resource: https://www.ncbi.nlm.nih.gov/clinvar/

Genes (13):
PXDN, MIPEP, NDUFB3, FYCO1, GJA3, LOC102724652, CRYBA4, RAB3GAP2, CRYBB2, BCOR, GJA8, FBN1, CRYGD
